# pexophagy

Organism: Dictyostelium discoideum
Source: Gene Ontology annotations
Aspect: biological process
Evidence codes: IBA biological aspect of ancestor

The selective autophagy process in which a peroxisome is degraded by macroautophagy.

Genes annotated directly: involved in, IBA (9):
atg17, atg18, DDB_G0277419, DDB_G0280813, DDB_G0282057, DDB_G0285767, pikE, vps15, wdr45l

Identifier: GO:0000425
Synonyms: macropexophagy
Parent terms: is a macroautophagy; is a autophagy of peroxisome
